Organism: Homo sapiens
Source: Alliance of Genome Resources disease annotations
Evidence codes: IAGP association of genotype and phenotype

Associated genes (1):
- FDX2 (ferredoxin 2): implicated, IAGP

Disease: episodic mitochondrial myopathy with optic atrophy and reversible leukoencephalopathy
A multiple mitochondrial dysfunctions syndrome characterized by childhood onset of progressive muscle weakness and exercise intolerance, with episodic exacerbation, that has material basis in homozygous mutation in the FDX2 gene on chromosome 19p13. Additional more variable features include optic atrophy, reversible leukoencephalopathy, and later onset of a sensorimotor polyneuropathy.
Identifier: DOID:0070734
Synonyms: Episodic mitochondrial myopathy with or without optic atrophy and reversible leukoencephalopathy; MEOAL; MMDS8; Multiple mitochondrial dysfunctions syndrome 8
Parent terms: is a autosomal recessive disease; is a multiple mitochondrial dysfunctions syndrome; is a optic atrophy; is a mitochondrial myopathy; is a Leukoencephalopathies
